Gene list: eif2
Species: Homo sapiens
Database: Harmonizome dataset GeneRIF Biological Term Annotations
Description: Complex of three heterogeneous polypeptide chains, that form a ternary complex with initiator methionyl-tRNA and GTP. This ternary complex binds to free 40S subunit, which subsequently binds the 5' end of mRNA. (Gene Ontology, GO_0005850)
Set type: biological term
Association: gene-biological term associations from literature-supported statements describing functions of genes
Measurement: association by literature curation

Genes (20):
ABCF1, ATF4, ATF5, BZW2, CSNK2A1, EEF1E1, EIF1, EIF1AX, EIF2A, EIF2AK2, EIF2B1, EIF2S1, EIF2S2, EIF2S3, EIF4E, EIF5, HIF1A, MCL1, TP53, VEGFA
